GO0005819 spindle
Mus musculus, miEAA, miRWalk GO mature

microRNAs (26):
- mmu-miR-362-5p
- mmu-miR-335-5p
- mmu-miR-9-5p
- mmu-miR-340-5p
- mmu-miR-181a-5p
- mmu-miR-149-5p
- mmu-let-7b-5p
- mmu-miR-15a-5p
- mmu-miR-297a-5p
- mmu-miR-30e-5p
- mmu-miR-19b-3p
- mmu-miR-425-5p
- mmu-miR-24-3p
- mmu-miR-451a
- mmu-miR-26a-5p
- mmu-miR-709
- mmu-let-7c-5p
- mmu-miR-301b-3p
- mmu-miR-136-5p
- mmu-miR-127-3p
- mmu-miR-124-3p
- mmu-miR-223-3p
- mmu-miR-449a-5p
- mmu-miR-17-5p
- mmu-miR-204-5p
- mmu-miR-101a-3p
